GO term: adenylylsulfate kinase activity
Species: Escherichia coli K-12
Database: Gene Ontology annotations
Description: Catalysis of the reaction: adenosine 5'-phosphosulfate + ATP = 3'-phosphoadenylyl sulfate + ADP + H+.
Identifier: GO:0004020
Synonyms: adenosine-5'-phosphosulfate 3'-phosphotransferase activity; adenosine-5'-phosphosulphate 3'-phosphotransferase activity; adenylyl-sulfate kinase activity; adenylyl-sulphate kinase activity
Parent terms: is a kinase activity; is a phosphotransferase activity, alcohol group as acceptor
Aspect: molecular function
Evidence codes: IBA biological aspect of ancestor; IDA direct assay; IEA electronic annotation

Genes annotated directly (1):
- cysC (adenylyl-sulfate kinase): enables, IDA PMID:1332767; IEA; IBA
